Gene set: TG(18:2(9Z,12Z)/20:4(8Z,11Z,14Z,17Z)/18:4(6Z,9Z,12Z,15Z))
Species: Homo sapiens
Database: Harmonizome dataset HMDB Metabolites of Enzymes
Link: http://www.hmdb.ca/metabolites/HMDB52780
Set type: metabolite
Association: protein-metabolite associations by manual literature curation
Measurement: association by literature curation

Genes (34):
- APOA1 (apolipoprotein A1)
- APOA4 (apolipoprotein A4)
- APOA5 (apolipoprotein A5)
- APOB (apolipoprotein B)
- APOC3 (apolipoprotein C3)
- APOE (apolipoprotein E)
- CD36 (CD36 molecule (CD36 blood group))
- CEL (carboxyl ester lipase)
- CES1 (carboxylesterase 1)
- CETP (cholesteryl ester transfer protein)
- CPT1A (carnitine palmitoyltransferase 1A)
- CPT1B (carnitine palmitoyltransferase 1B)
- CPT2 (carnitine palmitoyltransferase 2)
- DGAT1 (diacylglycerol O-acyltransferase 1)
- DGAT2 (diacylglycerol O-acyltransferase 2)
- LIPA (lipase A, lysosomal acid type)
- LIPC (lipase C, hepatic type)
- LIPE (lipase E, hormone sensitive type)
- LIPF (lipase F, gastric type)
- LIPG (lipase G, endothelial type)
- LPL (lipoprotein lipase)
- MGLL (monoglyceride lipase)
- MOGAT1 (monoacylglycerol O-acyltransferase 1)
- MOGAT2 (monoacylglycerol O-acyltransferase 2)
- MOGAT3 (monoacylglycerol O-acyltransferase 3)
- MTTP (microsomal triglyceride transfer protein)
- P4HB (prolyl 4-hydroxylase subunit beta)
- PLB1 (phospholipase B1)
- PNLIP (pancreatic lipase)
- PNLIPRP1 (pancreatic lipase related protein 1)
- PNLIPRP2 (pancreatic lipase related protein 2 (gene/pseudogene))
- PNPLA3 (patatin like domain 3, 1-acylglycerol-3-phosphate O-acyltransferase)
- PNPLA4 (patatin like domain 4, phospholipase and triacylglycerol lipase)
- SLC27A1 (solute carrier family 27 member 1)
